negative regulation of cardiac muscle hypertrophy
Canis lupus familiaris, Gene Ontology annotations

Any process that decreases the rate, frequency or extent of the enlargement or overgrowth of all or part of the heart due to an increase in size (not length) of individual cardiac muscle fibers, without cell division.

Identifier: GO:0010614
Parent terms: is a regulation of cardiac muscle hypertrophy; is a negative regulation of muscle hypertrophy
Regulates: negatively regulates cardiac muscle hypertrophy
Child terms with annotated genes: negative regulation of cell growth involved in cardiac muscle cell development (1); negative regulation of cardiac muscle hypertrophy in response to stress (2)
Aspect: biological process
Evidence codes: IEA electronic annotation

Genes annotated directly: involved in, IEA (8):
- BMP10 (bone morphogenetic protein 10)
- CAV3 (caveolin 3)
- GATA5 (GATA binding protein 5)
- NOTCH1 (notch receptor 1)
- P2RX4 (purinergic receptor P2X 4)
- RGS2 (regulator of G protein signaling 2)
- SMAD4 (SMAD family member 4)
- TNFRSF1B (TNF receptor superfamily member 1B)

Further genes annotated to more specific terms (3):
GSK3A LMNA ATP2B4
